Organism: Candida albicans SC5314
Source: Gene Ontology annotations
Aspect: molecular function
Evidence codes: IEA electronic annotation

Genes annotated directly (2):
- SUV3 (ATP-dependent RNA helicase): enables, IEA
- RAD54 (DNA-dependent ATPase): enables, IEA

Further genes annotated to more specific terms (227):
CAALFM_C603820CA, MODF, BRN1, MEF2, YCF1, PMS1, CDC3, YPT31, DCP2, MLH3, CDC11, PR26, CDC48, ELF1, MDL2, YPT7, CAALFM_C109810WA, PXA1, YSA1, PCD1, MLT1, RHO2, RAS2, GDA1, PHM5,
KAR2, CAF16, CAALFM_C702460CA, SPR28, ATM1, TEF1, CAALFM_C405980CA, CAALFM_C102760WA, CDC12, SMC1, MTG1, CAALFM_C107470CA, CAALFM_C305360CA, CAALFM_C202490CA, TFP1, CCT7, CAALFM_CR06680CA, ENA21, ARF3, FZO1, CAALFM_C502020CA, CAALFM_C502220CA, RFC4, CAALFM_C406230CA, MCM6,
DRS2, MGM1, NOG1, RVB2, RFC1, SRP54, CAG1, RAD51, CCT5, CDC47, PPX1, CAALFM_C406430CA, CAALFM_C701190WA, CAALFM_C103360WA, VPS4, CAALFM_C104150CA, VIP1, CAALFM_C113270WA, CAALFM_C504900CA, PIM1, SNQ2, CAALFM_C402780WA, SRP101, CDR2, SPF1,
CAALFM_C201240CA, RVB1, CAALFM_CR03180WA, SSC1, SPR3, RFC2, MLH1, HST6, HSP70, CAALFM_CR08200CA, DUT1, GCN20, CCC2, RAD3, CAALFM_C106800WA, ARL3, RIX7, KAR3, CWH8, CDR1, RPT5, VPS1, RLI1, YPT1, SMC6,
CAALFM_C602410WA, BMS1, CAALFM_CR05160CA, CEF3, SSQ1, CAALFM_CR05970CA, PIF1, GPA2, DRG1, GCD11, CAALFM_C406790WA, CAALFM_C700680WA, SWR1, ADP1, CAALFM_C504640CA, LHS1, PEX6, MDN1, CAALFM_C107480CA, CAALFM_CR06520CA, YCG1, YPT53, TEF2, HAM1, PMR1,
CAALFM_C406910WA, CAALFM_C102380CA, ARF1, HSP104, YOR1, FHL1, DNF1, CRP1, YTA6, TCP1, HNT2, CCT2, CAALFM_C208740WA, RHO3, SAR1, CET1, CAALFM_C109440WA, CAALFM_CR03590CA, HSP78, EFT2, TSR1, YME1, MSI3, PEX1, PMC1,
SEC18, HRT2, CAALFM_C200350WA, YPT72, CAALFM_C206080CA, PMA1, CAALFM_C107050CA, CAALFM_C704260WA, RHO1, YCS4, DNF3, HIS4, DLH1, DNM1, DNF2, RPT1, CAALFM_C602230WA, CAALFM_CR03640CA, CAALFM_C200820WA, INO80, RSR1, RPT4, CAALFM_CR01630CA, GEM1, ROA1,
AFG1, RHB1, GTR1, MTG2, CAALFM_C604450WA, CAALFM_CR03440WA, RFC5, NAG6, SEP7, APA2, CAALFM_C209250WA, KIP4, CAALFM_C113060CA, GSP1, SNU114, CRL1, YBN5, KIP2, SSA2, CDC10, SIW14, CCT6, RAS1, CCT8, CDC42,
CAALFM_C703500WA, SEC4, RAC1, CTF18, CCT3, SUP35, CAALFM_CR08590WA, SSB1, CDR11, CDR4, VPS21, PXA2, MDR1, DYN1, CAALFM_C103260WA, CAALFM_C102100WA, RPT6, TEM1, YPT52, HSP90, IPP1, ENA2, KIP3, CDC54, RIA1,
NEO1, SSZ1

GO term: hydrolase activity, acting on acid anhydrides
Catalysis of the hydrolysis of any acid anhydride.
Identifier: GO:0016817
Parent terms: is a hydrolase activity
Child terms with annotated genes: hydrolase activity, acting on acid anhydrides, in phosphorus-containing anhydrides (227)
